GO0070063 rna polymerase binding
Homo sapiens, miEAA, miRWalk GO mature

microRNAs (12):
- hsa-miR-191-5p
- hsa-miR-124-3p
- hsa-miR-93-5p
- hsa-let-7b-5p
- hsa-miR-877-3p
- hsa-miR-193b-3p
- hsa-miR-92b-3p
- hsa-miR-590-3p
- hsa-miR-30c-5p
- hsa-miR-1229-3p
- hsa-miR-222-3p
- hsa-miR-491-5p
